Organism: Homo sapiens
Source: Harmonizome dataset GO Biological Process Annotations 2025
Set type: biological process
Association: gene-biological process associations from curated gene annotations
Measurement: association by literature curation

Genes (56):
ADCY8, ALOX5, BMAL1, C1QTNF1, CCL5, CELA2A, CHD7, CLOCK, CRHBP, EIPR1, ENSA, FFAR2, FFAR3, FGA, FGB, FGG, G6PC2, GCG, GIPR, GNAS, HADH, HFE, HNF1A, HTR2C, IFNG,
IL1B, IL6, ILDR1, INS, KCNA5, KCNJ11, MAP4K2, MTNR1B, NANOS2, NEUROD1, PAX8, PER2, PICK1, PPP3CB, RAPGEF3, RAPGEF4, RASL10B, RFX3, RFX6, SLC25A22, SLC8B1, SNAP25, SSTR5, STK39, STX1A,
SYT7, TFAP2B, TFR2, TNF, UCMA, UQCC2

Gene set: regulation of peptide hormone secretion
Any process that modulates the rate, frequency, or extent of the regulated release of a peptide hormone from secretory granules. (Gene Ontology, GO_0090276)
Link: http://amigo.geneontology.org/amigo/term/GO:0090276
